microRNA set: MEF2C
Species: Homo sapiens
Database: miEAA, NPInter precursor

microRNAs (1):
- hsa-mir-196a-2
